Gene list: Onda 10
Species: Homo sapiens
Database: Enrichr library DepMap WG CRISPR Screens Sanger CellLines 2019
Set type: genes whose CRISPR knockout reduces the fitness of a cancer cell line
Resource: https://depmap.org/

Genes (354):
PTPN12, CDK2, NOTCH2NLA, DOHH, ISY1-RAB43, HAPSTR1, UQCRH, INTS12, BUD13, HIGD2A, RTRAF, ROMO1, EIF4G1, CIRSR, MRPS35, NOLC1, MRPL50, PIP5K1A, COX7C, LOX, INTS10, SHQ1, JMJD6, NDOR1, AMD1,
INTS14, RANBP2, RFC1, ZNF85, CITED2, BRWD1, KRTAP4-12, KRTAP4-8, UQCRB, MTPAP, RBM28, MBTPS2, SRP72, GOT2, INTS15, PTBP1, TPI1, NUDCD3, KRTAP5-8, DNMT1, ELF2, PRB4, SMS, SUPT4H1, LENG8,
EGLN1, TAF1D, EFR3A, SOD2, VPS29, LGALS9, WBP1, RWDD4, FAM50A, DEFB103B, GTF3C5, TFDP1, KANSL1, YEATS2, ANKRD11, MCPH1, GAPDH, SFSWAP, KRT81, GLRX3, TMED2, SIGLEC11, TERF2IP, COG3, ANLN,
PA2G4, UBE2N, PRDM10, CHCHD2, SCGB1C1, POT1, PARL, CCDC144NL, WDR55, MRPS28, TOMM20, GLE1, CCDC174, CTU1, CUL1, ORC5, COG1, MAP3K7, NHERF4, NCOA4, INS, KDM2A, ITGAV, PNKP, YARS2,
NFYB, TVP23C-CDRT4, PTMS, PAXBP1, VPS37A, CDK5RAP3, ADAR, VPS16, CMC1, PRKRA, ADH5, DPY30, KRABD4, NOP9, ZNF141, DNAJA1, MOB4, SVBP, EEF1G, EEF2KMT, SEL1L, TMEM258, NSMCE2, POLR1E, GOLGA8M,
WDR73, TIMM22, CD2BP2, CWF19L2, RELA, DNM1L, AQP7, NDUFC2, SEC16A, DDX19A, CCNB1, ARHGAP11A, UBQLN4, PPIE, PAF1, FAHD2B, ARID4B, CDC25B, TADA2A, SLC25A38, ALG10B, RPS19BP1, C8orf44, CCDC144A, SPRR1B,
TLK2, CHUK, KCTD10, ZNF236, PRKAR1A, TRAIP, RPN1, PPP1R15B, MTRF1L, ZZZ3, ANKRD36, NUTM2F, ARHGEF12, PI4KA, MRPL37, ICE2, ZCRB1, DDA1, RHOF, DSTN, MIS18BP1, ARID2, BORA, PTPN20, GTF3C3,
SRF, CCDC90B, COX6B1, ZNHIT1, GAR1, DDX11, PSMC5, RAB1B, MSTO1, NHLRC2, INTS13, FEN1, MRPL57, RPN2, TIMM29, USP1, BRI3, PPRC1, RHOA, NOP53, SRP14, TRA2B, YPEL5, EAPP, YEATS4,
ELL2, CCDC86, GPHRA, TXNRD1, SKA3, H2AZ1, ATP5PB, CRIPTO, H3C15, PRAC1, NME1-NME2, UBC, ZNF730, TTF1, PPP1CA, SYVN1, UFC1, PPP4R2, DIS3, VPS41, RAET1L, VCX2, COIL, MED29, FAM86C1P,
C19orf53, FTSJ3, GLRX, COX20, TRIM73, GTF2H2, SMURF2, DNAAF10, LIG1, HNRNPM, TMEM70, GPHRB, ESCO2, PFDN5, CDAN1, UBA5, HSP90B1, GPR61, PRKRIP1, FXN, MRPL4, PTK2, NDUFAF2, COPS3, LAMTOR1,
KLF16, ZNF212, SIGLEC8, PNISR, POTED, VRK1, BRD2, LMO7DN, BPTF, SKP2, CDCA5, IMMT, CTDNEP1, KIF18B, VPS13D, ALG5, LAMTOR2, SYT15, HSPD1, MARS2, GTF2IRD2B, DHX35, KPNA4, LPCAT3, ITGB5,
COQ4, OSBP, BCL10, C3orf36, ZMAT5, EAF1, MTFMT, RPL26L1, EXOC1, HSBP1, MRPL35, ZC3H18, POLR1G, TSEN2, FAF2, XCL1, MRPL43, LAMTOR4, UBE2S, SHLD2, ZNF431, MUC20, BAK1, GTF2H4, KDM8,
USP36, XRCC3, SPRR2G, RPL10, VHL, ATP5PO, TRAPPC2L, GLRX5, NACA, CCNL1, MRPL28, TRAPPC13, SUZ12, E2F3, HSCB, DCP2, PYURF, NELFA, WAC, INTS5, AK4, TELO2, ALOX5, PIGC, DNLZ,
XAGE3, MED26, UFM1, KRTAP21-2, MRPS5, DYNLL1, ASH2L, RBM48, ZMAT2, BRAT1, RPP25L, WDR48, MLST8, MRPL41, WDR7, CXXC1, MRPL38, KRTAP9-6, KRT86, FBXO7, HMGCLL1, TAF2, SART1, FLCN, DDX55,
USP8, LSM14A, AP1S2, UQCRQ
